TIR domain binding
Gallus gallus, Gene Ontology annotations

Binding to a Toll-Interleukin receptor (TIR) domain of a protein. The TIR domain is an intracellular 200 residue domain that is found in the Toll protein, the interleukin-1 receptor (IL-1R), and MyD88; it contains three highly-conserved regions, and mediates protein-protein interactions between the Toll-like receptors (TLRs) and signal-transduction components.

Identifier: GO:0070976
Synonyms: Toll-Interleukin receptor domain binding
Parent terms: is a protein domain specific binding
Aspect: molecular function
Evidence codes: IEA electronic annotation

Genes annotated directly (1):
- MYD88 (MYD88 innate immune signal transduction adaptor): enables, IEA
